Gene set: ire
Species: Homo sapiens
Database: Harmonizome dataset GeneRIF Biological Term Annotations
Set type: biological term
Association: gene-biological term associations from literature-supported statements describing functions of genes
Measurement: association by literature curation

Genes (11):
- ACAT1 (acetyl-CoA acetyltransferase 1)
- ACO1 (aconitase 1)
- APP (amyloid beta precursor protein)
- EPAS1 (endothelial PAS domain protein 1)
- EPO (erythropoietin)
- FTL (ferritin light chain)
- IGFBP1 (insulin like growth factor binding protein 1)
- IREB2 (iron responsive element binding protein 2)
- SLC11A2 (solute carrier family 11 member 2)
- SLC40A1 (solute carrier family 40 member 1)
- SNCA (synuclein alpha)
